Organism: Homo sapiens
Source: miEAA, miRPathDB Reactome mature

microRNAs (13):
hsa-miR-579-3p, hsa-miR-331-3p, hsa-miR-196b-5p, hsa-miR-4643, hsa-miR-181b-5p, hsa-miR-515-3p, hsa-miR-17-3p, hsa-miR-4301, hsa-miR-1268b, hsa-miR-1246, hsa-miR-1268a, hsa-miR-585-3p, hsa-miR-664b-3p

microRNA set: Ca-dependent events
